Set: D-542MG
Species: Homo sapiens
Database: Enrichr library DepMap CRISPR GeneDependency CellLines 2023
Set type: genes whose CRISPR knockout reduces the fitness of a cancer cell line
Resource: https://depmap.org/

Genes (312):
ABHD15, ADH5, AGAP2, AK2, AMY2A, ANAPC13, ANKRD11, ANKRD34B, AP3B1, APC, AQP7, ARHGEF33, ARID1A, ARID2, ARL1, ARMC5, ARPC2, ASIC1, ASS1, ATP23, ATP5ME, ATXN10, AVPR1A, BARD1, BET1,
BIRC6, BMF, BNIP2, BPNT1, BRAT1, BSN, C1QBP, CACNB3, CAMLG, CAND1, CBX1, CCNB1IP1, CCNE1, CCNYL1, CDC25A, CDC25B, CDS2, CENPP, CEPT1, CHD8, CHTF18, CHTF8, CITED4, CLCC1, CMC1,
CNOT2, CNOT7, CNTN1, COA7, COASY, COG2, COG4, COG6, COG7, COIL, COP1, COX5B, COXFA4, CRYGD, CTDNEP1, CUL2, CXCL1, CXXC1, CYFIP1, DAP, DCP2, DCTN1, DDA1, DDX19A, DEFB129,
DNAJC10, DPH1, DPM3, DROSHA, DSCC1, DUSP22, DUXA, E2F1, E2F3, EAF1, EDC4, EEF1A1, EGLN1, EHMT2, ESCO2, EXOC8, EXTL2, EXTL3, FAF2, FAM50A, FBXL6, FCGR1A, FERMT2, FIMP1, FLCN,
FNDC3B, FOSL1, FOXF1, FOXM1, FZR1, GET1, GGTLC1, GJA3, GLI1, GLRX3, GPR45, GRAP, H1-2, H2AC7, HAO2, HEXIM1, HNRNPA1, HNRNPA1L2, HNRNPA2B1, HOXA9, HSD3B1, HSF1, HSP90AA1, ICE2, INHBE,
INTS15, INTS4, ITGAV, ITGB5, JAZF1, JUN, KCNJ9, KCTD10, KDM8, KIF22, KIFBP, KLF16, KMT2D, KPNA6, KRT8, KRTAP10-9, KRTAP21-1, KRTAP4-9, KRTAP9-6, LACTB, LAMTOR4, LCE1F, LCE2C, LGALS9, LLPH,
LMNA, LST1, LYRM2, MAEA, MDM2, MEAF6, MED10, MED7, MEIOC, METTL15, MIX23, MPHOSPH6, MPHOSPH8, MPRIP, MRPL50, MRPL58, MYO1H, MYRF, NACA2, NCOA4, NDST1, NDUFB1, NFATC2IP, NFE2L3, NFKBIE,
NISCH, NPM1, NSRP1, NUDT16L1, NUDT17, ODF1, ORC3, PCBD2, PCED1B, PDCD5, PDCL, PDCL3, PDGFRA, PDS5B, PDZD4, PEX11B, PFDN4, PKN2, PLEKHM1, POLE3, POLQ, PRDM10, PRDX2, PRKAR1A, PRRC2A,
PSMB11, PSTK, PTK2, PTMS, PTTG2, PUM1, QRICH1, RAB1A, RAB7A, RANBP1, RBM10, RCOR1, REST, RFC1, RGP1, RHBDF1, RHOF, RICTOR, RNF168, RNF40, RPL13A, RPL15, RPL21, RPL23A, RPL35A,
RPL36A, RPL6, RPL7L1, RPS10, RPS2, RPSA, RRN3, RSPH9, SAP130, SAR1A, SCAF1, SCG5, SCNM1, SCYL1, SEC23IP, SEPSECS, SETD2, SFTA2, SHLD2, SLC25A41, SLC25A5, SLC35B2, SLC4A5, SLC9A1, SMCHD1,
SMG1, SNRNP48, SNRPD3, SOCS3, SOWAHC, SPAG5, SPRR1B, SRCIN1, SSBP3, STARD7, STK40, SVBP, TADA2A, TAF13, TBC1D28, TBX1, TEN1, TFAP2C, THAP5, TIE1, TIMM8A, TIPARP, TIPRL, TMEM11, TMEM151B,
TMEM165, TNPO1, TRAPPC13, TRAPPC2L, TSC22D2, TSR3, TUBB2B, TXNDC9, TXNRD1, UBA6, UBALD2, UBC, UBE2H, UBE2S, UNC50, USP18, UTP14A, VCL, VEZT, VPS4A, VPS54, VTI1B, WAPL, WDR36, WDR59,
WDR70, WDR73, WNK4, XAGE3, XYLT2, YEATS2, ZFC3H1, ZFX, ZNF217, ZNF236, ZNF687, ZZZ3
